Disease: mitochondrial complex IV deficiency, nuclear type 18
Species: Homo sapiens
Database: GenCC gene-disease validity submissions
Identifier: MONDO:0033653

Genes (1):
- COX6A2 (cytochrome c oxidase subunit 6A2): limited (autosomal recessive, Ambry Genetics); limited (autosomal recessive, Labcorp Genetics (formerly Invitae)) PMID:11788423 PMID:31155743
